microRNA set: viral process (GO:0016032)
Species: Mus musculus
Database: miEAA, GO Annotations indirect mature

microRNAs (16):
- mmu-miR-129-5p
- mmu-miR-138-5p
- mmu-miR-15a-5p
- mmu-miR-15b-5p
- mmu-miR-16-5p
- mmu-miR-181a-5p
- mmu-miR-182-5p
- mmu-miR-1907
- mmu-miR-195a-5p
- mmu-miR-29a-3p
- mmu-miR-29b-3p
- mmu-miR-29c-3p
- mmu-miR-31-5p
- mmu-miR-322-5p
- mmu-miR-497a-5p
- mmu-miR-96-5p
